GO0030050 vesicle transport along actin filament
Mus musculus, miEAA, miRWalk GO mature

microRNAs (8):
- mmu-miR-15a-5p
- mmu-miR-181a-5p
- mmu-miR-30e-5p
- mmu-miR-340-5p
- mmu-miR-362-5p
- mmu-miR-758-3p
- mmu-miR-9-5p
- mmu-miR-96-5p
